Disease: Retinal Neovascularization
Species: Homo sapiens
Database: Rat Genome Database disease ontology annotations
Description: Formation of new blood vessels originating from the retinal veins and extending along the inner (vitreal) surface of the retina.
Identifier: DOID:9007748
Parent terms: is a retinal disease; is a Ocular Neovascularization
Evidence codes: EXP inferred from experiment; IDA direct assay; IEP expression pattern; ISO sequence orthology

Genes annotated directly (16):
- NDP (norrin cystine knot growth factor NDP): EXP from CTD PMID:29654250
- CTCF (CCCTC-binding factor): ISO PMID:21896759
- ITGAV (integrin subunit alpha V): ISO PMID:12063036
- VEGFB (vascular endothelial growth factor B): ISO PMID:19369214
- SOD1 (superoxide dismutase 1): ISO PMID:19142872
- VEGFA (vascular endothelial growth factor A): ISO PMID:12900522; ISO PMID:23324288; ISO PMID:7846076; 1 more
- HIF1A (hypoxia inducible factor 1 subunit alpha): treatment, ISO PMID:21414312
- LRP1 (LDL receptor related protein 1): ISO PMID:16979164
- MTOR (mechanistic target of rapamycin kinase): ISO PMID:25366488
- CTH (cystathionine gamma-lyase): EXP from CTD PMID:27273718
- HGF (hepatocyte growth factor): ISO PMID:17389513
- JAM3 (junctional adhesion molecule 3): ISO PMID:15994945
- NF1 (neurofibromin 1): EXP from CTD PMID:29847659
- SERPINF1 (serpin family F member 1): treatment, IDA PMID:11867604
- EPHA2 (EPH receptor A2): ISO PMID:16359662
- IL18 (interleukin 18): IEP PMID:17562991; ISO PMID:17234681
